Organism: Homo sapiens
Source: miEAA, miRTarBase mature

microRNAs (94):
- hsa-miR-1204
- hsa-miR-1205
- hsa-miR-125a-5p
- hsa-miR-125b-5p
- hsa-miR-1273h-5p
- hsa-miR-128-3p
- hsa-miR-1294
- hsa-miR-132-5p
- hsa-miR-1343-3p
- hsa-miR-138-5p
- hsa-miR-152-5p
- hsa-miR-1909-3p
- hsa-miR-193b-5p
- hsa-miR-2110
- hsa-miR-2114-5p
- hsa-miR-216a-3p
- hsa-miR-221-5p
- hsa-miR-24-3p
- hsa-miR-27a-3p
- hsa-miR-27b-3p
- hsa-miR-3155a
- hsa-miR-3155b
- hsa-miR-3187-3p
- hsa-miR-3190-5p
- hsa-miR-342-5p
- hsa-miR-345-3p
- hsa-miR-3667-3p
- hsa-miR-3681-3p
- hsa-miR-374a-5p
- hsa-miR-374b-5p
- hsa-miR-377-5p
- hsa-miR-3922-5p
- hsa-miR-3934-3p
- hsa-miR-4271
- hsa-miR-4276
- hsa-miR-4292
- hsa-miR-4308
- hsa-miR-4314
- hsa-miR-4319
- hsa-miR-4424
- hsa-miR-4446-5p
- hsa-miR-4449
- hsa-miR-449b-3p
- hsa-miR-4529-5p
- hsa-miR-4651
- hsa-miR-4664-5p
- hsa-miR-4667-5p
- hsa-miR-4682
- hsa-miR-4700-5p
- hsa-miR-4716-3p
- hsa-miR-4723-5p
- hsa-miR-4725-3p
- hsa-miR-4732-3p
- hsa-miR-4747-5p
- hsa-miR-4755-5p
- hsa-miR-4760-3p
- hsa-miR-484
- hsa-miR-5006-3p
- hsa-miR-513a-5p
- hsa-miR-5190
- hsa-miR-5196-5p
- hsa-miR-5698
- hsa-miR-608
- hsa-miR-6086
- hsa-miR-6132
- hsa-miR-637
- hsa-miR-655-5p
- hsa-miR-670-5p
- hsa-miR-6722-3p
- hsa-miR-6737-5p
- hsa-miR-6747-5p
- hsa-miR-6753-5p
- hsa-miR-6780b-5p
- hsa-miR-6783-3p
- hsa-miR-6791-5p
- hsa-miR-6794-5p
- hsa-miR-6798-5p
- hsa-miR-6799-5p
- hsa-miR-6812-5p
- hsa-miR-6815-5p
- hsa-miR-6819-5p
- hsa-miR-6825-5p
- hsa-miR-6836-5p
- hsa-miR-6851-3p
- hsa-miR-6852-5p
- hsa-miR-6865-5p
- hsa-miR-6870-5p
- hsa-miR-6886-3p
- hsa-miR-7111-5p
- hsa-miR-7155-5p
- hsa-miR-7160-3p
- hsa-miR-744-5p
- hsa-miR-8073
- hsa-miR-8089

microRNA set: TOR2A
